Organism: Caenorhabditis elegans
Source: Gene Ontology annotations
Aspect: cellular component
Evidence codes: IBA biological aspect of ancestor; IEA electronic annotation; ISS sequence or structural similarity

Genes annotated directly (2):
- M01F1.9 (Arrestin_N domain-containing protein): part of, IBA
- R06F6.8: part of, IEA; ISS; IBA

GO term: Ric1-Rgp1 guanyl-nucleotide exchange factor complex
A protein complex that acts as a nucleotide exchange factor for the GTPase Ypt6p, and is required for fusion of endosome-derived vesicles with the Golgi.
Identifier: GO:0034066
Parent terms: is a guanyl-nucleotide exchange factor complex; part of Golgi apparatus
